MP:0002762 ectopic cerebellar granule cells
Mus musculus, Enrichr library MGI Mammalian Phenotype 2017

Set type: genes associated with a phenotype

Genes (12):
- Abl1 (Abl proto-oncogene 1, non-receptor tyrosine kinase)
- Akt3 (Akt serine/threonine kinase 3)
- Apc2 (APC regulator of WNT signaling pathway 2)
- Astn1 (astrotactin 1)
- Cdk5r1 (cyclin dependent kinase 5, regulatory subunit 1)
- Lyst (lysosomal trafficking regulator)
- Plxna2 (plexin A2)
- Plxnb2 (plexin B2)
- Pomk (protein-O-mannose kinase)
- Pou1f1 (POU domain, class 1, transcription factor 1)
- Rora (RAR-related orphan receptor alpha)
- Sema4c (sema domain, immunoglobulin domain (Ig), transmembrane domain (TM) and short cytoplasmic domain, (semaphorin) 4C)
